Gene set: PSMD12
Species: Homo sapiens
Database: Harmonizome dataset Pathway Commons Protein-Protein Interactions
Description: proteasome (prosome, macropain) 26S subunit, non-ATPase, 12. The 26S proteasome is a multicatalytic proteinase complex with a highly ordered structure composed of 2 complexes, a 20S core and a 19S regulator. The 20S core is composed of 4 rings of 28 non-identical subunits; 2 rings are composed of 7 alpha subunits and 2 rings are composed of 7 beta subunits. The 19S regulator is composed of a base, which contains 6 ATPase subunits and 2 non-ATPase subunits, and a lid, which contains up to 10 non-ATPase subunits. Proteasomes are distributed throughout eukaryotic cells at a high concentration and cleave peptides in an ATP/ubiquitin-dependent process in a non-lysosomal pathway. An essential function of a modified proteasome, the immunoproteasome, is the processing of class I MHC peptides. This gene encodes a non-ATPase subunit of the 19S regulator. A pseudogene has been identified on chromosome 3. [provided by RefSeq, Jul 2008] (NCBI Entrez Gene Database, 5718)
Link: http://www.ncbi.nlm.nih.gov/gene/5718
Set type: interacting protein
Association: protein-protein associations from low-throughput or high-throughput protein-protein interaction data
Measurement: association by data aggregation

Genes (1699):
AAK1, AARS1, ABCD1, ABCD3, ABCE1, ABCF1, ABCF3, ABRAXAS2, ACACA, ACADM, ACAT1, ACIN1, ACLY, ACO2, ACOT8, ACOX1, ACP1, ACSM2B, ACSM3, ACTB, ACTC1, ACTG1, ACTG2, ACTL6A, ACTN1,
ACTN2, ACTN3, ACTN4, ACTR1A, ACTR2, ACTR3, ACTR5, ACTR8, ADAMTSL4, ADK, ADNP, ADRM1, AFDN, AFG2A, AFG2B, AFG3L2, AGFG1, AGPAT5, AGRN, AHCY, AHNAK, AIFM1, AIMP1, AIMP2, AK2,
AKAP8, AKR7A2, ALAD, ALB, ALDH18A1, ALDH1L2, ALDH2, ALDH3A2, ALYREF, AMER1, ANAPC1, ANAPC10, ANAPC11, ANAPC2, ANAPC4, ANAPC5, ANAPC7, ANKHD1, ANKRD17, ANLN, ANP32A, ANXA1, ANXA11, ANXA2, ANXA7,
AP1B1, AP2A1, AP2B1, AP2M1, AP2S1, AP3B1, APBA2, APBB1IP, APC, APEH, API5, APOB, APOE, APRT, AQR, ARAP1, ARCN1, ARF4, ARF5, ARFGEF2, ARFIP1, ARG1, ARGLU1, ARHGAP4, ARHGEF1,
ARHGEF2, ARHGEF7, ARID1A, ARL2, ARPC3, ARPC4, ASAH1, ASNS, ATAD1, ATAD3A, ATAD3B, ATAD3C, ATG7, ATL3, ATM, ATP1A1, ATP1A2, ATP1A3, ATP1A4, ATP2A1, ATP2A2, ATP2A3, ATP2B1, ATP2B2, ATP2B3,
ATP2B4, ATP4A, ATP5F1A, ATP5F1B, ATP5ME, ATP5PO, ATP6AP2, ATP6V1A, ATP6V1B2, ATP6V1H, ATR, ATRX, ATXN10, ATXN2L, AURKA, AURKB, AXIN1, AZI2, BABAM1, BABAM2, BAG3, BAG6, BAIAP2L1, BAZ1A, BCAP31,
BCAS2, BCL7C, BCLAF1, BID, BLM, BLVRB, BMP2K, BOLA2, BRD2, BRD4, BRD7, BRD8, BRIX1, BTAF1, BTRC, BUB1, BUB1B, BUB3, BYSL, BZW1, BZW2, C10orf90, CACYBP, CAD, CALCOCO2,
CALM1, CALR, CAMK1D, CAMK2D, CAMK2G, CAMKK2, CAND1, CANX, CAP1, CAPG, CAPN1, CAPN2, CAPNS1, CAPRIN1, CAPZA1, CAPZB, CARD10, CARD9, CARS1, CAT, CAVIN1, CBL, CBX3, CCAR1, CCNA1,
CCNA2, CCNB1, CCNE1, CCNE2, CCNT1, CCT2, CCT3, CCT4, CCT5, CCT6A, CCT7, CCT8, CD2AP, CDC16, CDC20, CDC23, CDC26, CDC27, CDC37, CDC5L, CDC73, CDK1, CDK12, CDK2, CDK3,
CDK9, CDKN2AIP, CFL1, CGN, CHCHD3, CHD1L, CHD3, CHD4, CHD7, CHD8, CHEK1, CHERP, CHI3L1, CHLSN, CHMP2A, CHMP4B, CIRBP, CKAP4, CKAP5, CKS1B, CLASP1, CLGN, CLIC1, CLINT1, CLP1,
CLPX, CLTA, CLTC, CNBP, CNOT1, CNOT10, CNOT11, CNOT12, CNOT3, CNTRL, COASY, COIL, COL8A1, COLGALT1, COPA, COPB1, COPB2, COPE, COPG1, COPG2, COPS2, COPS3, COPS4, COPS5, COPS6,
COPS7A, COPS8, CORO1C, CORO7, CPNE3, CPSF1, CPSF2, CPSF3, CPSF4, CPSF6, CPSF7, CPT1A, CRKL, CSDE1, CSE1L, CSK, CSNK1A1, CSNK2A1, CSNK2B, CSTF3, CTNNA1, CTNND1, CTPS1, CTPS2, CTSD,
CTSH, CTTN, CUL1, CUL3, CUL4A, CUL4B, CUL5, CWC15, CYB5R4, CYCS, CYFIP1, CYFIP2, CYRIA, CYRIB, DARS1, DARS2, DAZAP1, DBN1, DCD, DCLRE1B, DCTN1, DCTN2, DDB1, DDOST, DDR1,
DDX1, DDX17, DDX18, DDX19A, DDX19B, DDX20, DDX21, DDX23, DDX39A, DDX39B, DDX3X, DDX3Y, DDX4, DDX41, DDX42, DDX46, DDX47, DDX5, DDX50, DDX6, DECR1, DEPDC7, DHCR24, DHCR7, DHX15,
DHX16, DHX30, DHX8, DHX9, DIAPH1, DIAPH3, DIDO1, DIMT1, DLAT, DLST, DMAP1, DNAJA1, DNAJA2, DNAJA3, DNAJB11, DNAJC10, DNAJC13, DNAJC7, DNAJC9, DNM1, DNM1L, DNM2, DNM3, DNMT1, DOCK1,
DOCK2, DOCK5, DOCK8, DOK6, DPF2, DPYSL2, DRG1, DSC1, DSG1, DSP, DST, DTYMK, DYNC1H1, DYNC1I2, DYNC1LI1, DYNC1LI2, DYNLL1, EBNA1BP2, ECI2, ECPAS, ECT2, EDC4, EEA1, EEF1A1, EEF1A1P5,
EEF1A2, EEF1B2, EEF1D, EEF1E1, EEF1G, EEF2, EEFSEC, EFTUD2, EGFR, EHD1, EHD4, EHMT1, EIF2A, EIF2B4, EIF2D, EIF2S1, EIF2S2, EIF2S3, EIF3A, EIF3B, EIF3C, EIF3D, EIF3E, EIF3F, EIF3G,
EIF3H, EIF3I, EIF3K, EIF3L, EIF4A1, EIF4A2, EIF4A3, EIF4E, EIF4G1, EIF4G2, EIF4G3, EIF4H, EIF5B, ELAVL1, ELF2, ELMO2, ELOB, ELOC, ELP1, EMD, ENAH, ENO1, EPB41L3, EPN1, EPPK1,
EPRS1, EPS15, EPS15L1, EPS8L2, ERAL1, ERCC1, ERCC6L, ERGIC3, ERLIN1, ERLIN2, ESD, ESR1, ESR2, ESYT1, ESYT2, ETF1, ETV6, EWSR1, EXOC1, EXOC2, EXOC3, EXOC4, EXOC5, EXOC7, EXOSC10,
EXOSC4, EXOSC6, EZR, FAF1, FAF2, FAM120A, FANCD2, FANCI, FAR1, FARSB, FASN, FBL, FBXO22, FDFT1, FECH, FEN1, FER, FERMT1, FERMT3, FHOD1, FIP1L1, FKBP4, FKBP8, FLG2, FLII,
FLNA, FLNB, FLNC, FLOT1, FMR1, FSCN1, FTSJ1, FTSJ3, FUBP1, FUBP3, FUS, FXR2, FYTTD1, FZR1, G3BP1, G3BP2, GAK, GALK1, GANAB, GAPDH, GARS1, GART, GATAD2A, GATAD2B, GCC2,
GCN1, GEMIN4, GEMIN5, GEMIN6, GFPT1, GFPT2, GH1, GLI3, GLRX3, GMPS, GNA12, GNA13, GNA14, GNAI2, GNAI3, GNAL, GNAO1, GNAS, GNAT3, GNB1L, GNB3, GNL3, GOLGA2, GOLGA7, GOLGB1,
GP1BB, GPRC5A, GPS2, GPT2, GRB2, GRK2, GRK3, GRWD1, GSDME, GSK3A, GSK3B, GSN, GSPT1, GSTK1, GSTP1, GTF2B, GTF2I, GTF3C1, GTF3C2, GTF3C3, GTF3C4, GTF3C5, GTPBP1, GTPBP4, GULP1,
GYS1, H1-1, H1-10, H1-4, H1-5, H2BC12L, H2BC13, H3-4, H4C6, HACD3, HADHA, HADHB, HARS1, HAT1, HAUS7, HAX1, HBA2, HBD, HBE1, HBG1, HBG2, HBS1L, HBZ, HDAC1, HDAC2,
HDAC6, HDLBP, HEATR1, HEATR3, HEBP1, HECW1, HELLS, HERC2, HIC2, HIP1, HIP1R, HIRA, HK2, HLTF, HMGA1, HMGB1, HMGB2, HNRNPA0, HNRNPA1, HNRNPA2B1, HNRNPA3, HNRNPAB, HNRNPC, HNRNPCL1, HNRNPD,
HNRNPDL, HNRNPF, HNRNPH1, HNRNPH2, HNRNPH3, HNRNPK, HNRNPL, HNRNPM, HNRNPR, HNRNPU, HNRNPUL1, HNRNPUL2, HP1BP3, HRNR, HSD17B10, HSD17B4, HSP90AA1, HSP90AA2P, HSP90AA4P, HSP90AB1, HSP90AB2P, HSP90AB4P, HSP90B1, HSPA12A, HSPA1B,
HSPA2, HSPA4, HSPA5, HSPA6, HSPA8, HSPA9, HSPB1, HSPD1, HSPE1, HSPH1, HTATSF1, HUWE1, IARS1, IDH1, IDH2, IDS, IGF2BP1, IGF2BP2, IGF2BP3, IGF2R, IGHG1, IK, IKBIP, IKBKB, IKBKE,
IKBKG, ILF2, ILF3, ILK, ILKAP, IMMT, IMPDH2, INO80, INO80B, INO80C, INO80D, INO80E, INPPL1, INSIG2, INTS1, INTS12, INTS13, INTS3, INTS6, INTS8, IPO5, IPO7, IPO8, IPO9, IQGAP1,
IST1, ITCH, ITGA4, ITGA5, ITGB1, ITGB2, ITGB4, ITPK1, ITSN2, JUP, KANK2, KANSL1, KARS1, KCMF1, KCNQ1, KCTD12, KDM1A, KHDRBS1, KHSRP, KIDINS220, KIF11, KIF21A, KIF27, KIF2C, KIF4A,
KIF5A, KIF5B, KIF5C, KIFBP, KLB, KLC1, KLHL12, KMT2D, KNL1, KPNA1, KPNA2, KPNB1, KRT1, KRT10, KRT13, KRT14, KRT15, KRT16, KRT17, KRT18, KRT19, KRT2, KRT4, KRT5, KRT6A,
KRT6B, KRT7, KRT73, KRT77, KRT78, KRT8, KRT80, KRT9, KTI12, KTN1, LACTB, LAMB1, LAMB2, LANCL1, LARP1, LARP4B, LARS1, LAS1L, LCP1, LDHA, LDHB, LDLRAP1, LENG9, LGALS1, LGALS3BP,
LIMA1, LIMS1, LMAN2, LMNA, LMNB1, LMO7, LONP1, LPCAT1, LPCAT2, LRPPRC, LRRC1, LRRC40, LRRC47, LRRC59, LRRC8C, LRWD1, LSM3, LUC7L2, LYPLA1, LYZ, M6PR, MACC1, MACF1, MACROD1, MACROH2A1,
MAD1L1, MAD2L1, MAGED2, MAGEE2, MAN1B1, MAP1B, MAP2K2, MAP2K3, MAP2K4, MAP2K7, MAP3K11, MAP4, MAP7, MAP7D1, MAPK1, MAPK14, MAPK8, MARK1, MARK2, MARK3, MARK4, MARS1, MATR3, MBD3, MBNL1,
MCM2, MCM3, MCM4, MCM5, MCM6, MCM7, MCRS1, MDH2, MDN1, MED1, MED12, MED12L, MED16, MED17, MED4, MELK, MEMO1, MET, METTL13, MIDEAS, MIF, MKI67, MLEC, MLH1, MLKL,
MLLT1, MOGS, MORF4L1, MORF4L2, MPP2, MRE11, MRPL19, MRPS15, MRPS22, MRPS23, MRTO4, MSH2, MSH6, MSN, MTA2, MTA3, MTHFD1, MTREX, MVP, MYBBP1A, MYH10, MYH13, MYH14, MYH4, MYH7,
MYH7B, MYH9, MYL4, MYL6, MYLK2, MYO15B, MYO18A, MYO1A, MYO1C, MYO1D, MYO1E, MYO1F, N4BP3, NAA15, NAA38, NACA, NACC1, NAP1L1, NAPA, NAT10, NBN, NCAPD2, NCAPG, NCAPH, NCKAP1L,
NCOA3, NCOR1, NCOR2, NCSTN, NDC80, NDUFA2, NDUFS1, NDUFS3, NEBL, NEFH, NEK9, NELFB, NELFCD, NEURL4, NF1, NFIC, NFKB1, NFKB2, NFRKB, NIBAN1, NIBAN2, NIP7, NIPBL, NKRF, NME2,
NOLC1, NOMO1, NONO, NOP2, NOP56, NOS2, NPM1, NQO1, NQO2, NR2C2, NR2F2, NR2F6, NRDC, NRG1, NRIP1, NSF, NSUN2, NSUN5, NTPCR, NUAK1, NUCLEOLIN, NUDC, NUDT21, NUF2, NUMA1,
NUMB, NUP107, NUP153, NUP155, NUP188, NUP205, NUP210, NUP214, NUP37, NUP93, OAZ1, OAZ2, OAZ3, OCIAD2, OGDH, OGDHL, OLA1, OPLAH, ORC2, ORC3, OTULINL, OXSR1, PAAF1, PABPC1, PABPC3,
PABPC4, PABPN1, PAFAH1B3, PAICS, PAK1, PAK4, PARP1, PARP4, PARVA, PARVB, PAXIP1, PBRM1, PCBP1, PCBP2, PCF11, PCK1, PCM1, PCMT1, PCNT, PDCD10, PDCD6IP, PDHA1, PDHB, PDIA4, PDIA6,
PDLIM7, PDPK1, PELO, PELP1, PES1, PFDN2, PFKL, PFKM, PFKP, PFN1, PGAM5, PHB1, PHB2, PHF5A, PHGDH, PI4KA, PICALM, PIGK, PIK3R2, PIK3R4, PIM1, PIN1, PIP, PKM, PKN1,
PKN2, PKP3, PLAA, PLEC, PLEKHA7, PLIN3, PLK1, PLOD1, PLRG1, PLS1, PLS3, PMVK, PNN, PNP, POGZ, POLD1, POLDIP3, POLE, POLR1A, POLR1C, POLR1E, POLR2A, POLR2B, POLR2E, POLR3D,
POLR3E, POM121, PPA1, PPA2, PPFIA1, PPIA, PPID, PPIH, PPIL1, PPL, PPM1D, PPP1CA, PPP1CB, PPP1CC, PPP2CA, PPP2CB, PPP2R1A, PPP2R1B, PPP2R2A, PPP2R5A, PPP2R5B, PPP2R5C, PPP2R5D, PPP2R5E, PPRC1,
PPT1, PRCC, PRDX1, PRDX2, PRDX3, PRDX4, PRDX6, PRICKLE1, PRKAA1, PRKAA2, PRKAB1, PRKAB2, PRKACA, PRKACB, PRKAG1, PRKAG2, PRKCA, PRKCD, PRKCSH, PRKDC, PRKN, PRMT1, PRMT5, PRP4K, PRPF19,
PRPF3, PRPF4, PRPF40A, PRPF6, PRPF8, PRR4, PRRC2C, PSIP1, PSMA1, PSMA2, PSMA3, PSMA4, PSMA5, PSMA6, PSMA7, PSMB1, PSMB2, PSMB3, PSMB4, PSMB5, PSMB6, PSMB7, PSMC1, PSMC2, PSMC3,
PSMC4, PSMC5, PSMC6, PSMD1, PSMD10, PSMD11, PSMD13, PSMD14, PSMD2, PSMD3, PSMD4, PSMD5, PSMD6, PSMD7, PSMD8, PSMD9, PSME1, PSME3, PSME4, PSPC1, PSTPIP2, PTBP1, PTBP2, PTBP3, PTCD3,
PTGES3, PTK2B, PTPN11, PTPN2, PTPN23, PUF60, PUM1, PUM2, PURA, PURB, PWP1, PYCR1, QARS, QKI, RAB10, RAB35, RAB5C, RAC1, RAC2, RACGAP1, RACK1, RAD17, RAD18, RAD21, RAD23A,
RAD23B, RAD50, RAE1, RALY, RAN, RANBP1, RANBP2, RANGAP1, RAP1B, RAP2B, RARS1, RAVER1, RBBP4, RBBP5, RBBP7, RBM10, RBM14, RBM15, RBM17, RBM28, RBM3, RBM39, RBM4, RBM45, RBM7,
RBMX, RBX1, RCC1, RCC2, RCOR1, REL, RELA, REX1BD, RFC1, RFC2, RFC3, RFC4, RFC5, RFX1, RFX5, RGPD6, RIF1, RIMS2, RING1, RIOK1, RNF11, RNF130, RNF146, RNF17, RNF185,
RNF2, RNF20, RNF32-DT, RNH1, RNPEP, ROCK2, RPA1, RPL10, RPL10A, RPL11, RPL12, RPL13, RPL13A, RPL14, RPL15, RPL17, RPL18, RPL18A, RPL19, RPL21, RPL22, RPL23, RPL23A, RPL24, RPL26,
RPL27, RPL27A, RPL28, RPL29, RPL3, RPL30, RPL31, RPL32, RPL35, RPL35A, RPL36, RPL36AL, RPL37A, RPL38, RPL4, RPL5, RPL6, RPL7, RPL7A, RPL8, RPLP0, RPLP1, RPN1, RPN2, RPS10,
RPS11, RPS12, RPS13, RPS14, RPS15A, RPS16, RPS17, RPS18, RPS19, RPS2, RPS20, RPS21, RPS23, RPS24, RPS25, RPS26, RPS27, RPS27A, RPS27L, RPS28, RPS29, RPS3, RPS3A, RPS4X, RPS5,
RPS6, RPS6KA1, RPS6KA2, RPS6KA3, RPS6KA4, RPS6KA6, RPS6KB2, RPS7, RPS8, RPS9, RPSA, RRBP1, RRM1, RRP1, RRP12, RRP1B, RSL1D1, RTCB, RUVBL1, RUVBL2, RXRB, S100A7, S100A8, S100A9, SACK1H,
SAR1B, SARNP, SARS1, SART1, SART3, SCAF8, SCAMP3, SCAP, SCCPDH, SCFD2, SCRIB, SCYL1, SCYL2, SDCBP, SDHA, SDHB, SEC23A, SEC23B, SEC24C, SEC31A, SEC31B, SEC61B, SEC63, SEH1L, SEM1,
SEMG2, SENP3, SEPTIN7, SEPTIN9, SERBP1, SERPINA12, SERPINB12, SERPINB8, SERPINH1, SETX, SF1, SF3A1, SF3A2, SF3A3, SF3B1, SF3B2, SF3B3, SF3B4, SFI1, SFPQ, SFXN3, SGPL1, SH3BP1, SHC1, SHOC2,
SHROOM3, SIK2, SIK3, SIN3A, SIRT7, SKP1, SKP2, SLC1A5, SLC25A12, SLC25A13, SLC25A24, SLC25A5, SLC2A1, SLC3A2, SLC7A5, SLIRP, SMARCA2, SMARCA4, SMARCA5, SMARCAD1, SMARCB1, SMARCC1, SMARCC2, SMARCD1, SMARCE1,
SMC1A, SMC2, SMC3, SMC4, SMCHD1, SMN2, SMURF2, SNAPC4, SND1, SNRNP200, SNRNP40, SNRNP70, SNRPA, SNRPA1, SNRPB2, SNRPD1, SNRPD2, SNRPD3, SNRPE, SNRPF, SNU13, SNUPN, SNW1, SNX12, SNX2,
SNX3, SPAG17, SPATA7, SPEN, SPOUT1, SPR, SPTAN1, SPTBN1, SPTBN2, SQOR, SQSTM1, SREK1, SRM, SRP14, SRP19, SRP54, SRP68, SRP72, SRP9, SRPK1, SRPRA, SRPRB, SRRM1, SRRM2, SRSF1,
SRSF11, SRSF2, SRSF3, SRSF4, SRSF5, SRSF6, SRSF7, SRSF9, SSRP1, SSUH2, STAB1, STAG1, STAG2, STAT3, STAT5B, STAU1, STK10, STK24, STK3, STK31, STK33, STK4, STMN1, STOM, STON2,
STRAP, STXBP2, SUB1, SUCLA2, SUFU, SUGT1, SUMO1, SUMO2, SUN2, SUPT16H, SUPV3L1, SURF4, SURF6, SYK, SYMPK, SYNCRIP, SYTL4, TAF12, TAF15, TAF5L, TAF9, TAGLN2, TANC2, TANK, TAOK1,
TARDBP, TARS1, TBC1D15, TBK1, TBKBP1, TBL1XR1, TCERG1, TCP1, TECR, TFAM, TFG, TFPT, TFRC, TGM3, THAP1, THOC1, THOC2, THRAP3, TIA1, TIAL1, TIMM50, TLN1, TLN2, TMED10, TMED2,
TMED9, TMOD3, TMPO, TNFAIP2, TNIK, TNK1, TNK2, TNKS, TNKS2, TNPO1, TNPO2, TOMM34, TOP1, TOP2A, TOX4, TP53BP1, TPP1, TPR, TPX2, TRAF6, TRAP1, TRIM21, TRIM28, TRIP12, TRIP13,
TRMT1L, TRRAP, TRUB1, TSG101, TSLIG3B, TTC21B, TTC9C, TTK, TTLL12, TTN, TUBA1A, TUBA1B, TUBA1C, TUBA3E, TUBA4A, TUBAL3, TUBB, TUBB1, TUBB2A, TUBB3, TUBB4A, TUBB4B, TUBB6, TUBB8, TUBG1,
TUBGCP2, TUBGCP3, TUBGCP4, TUFM, TWF1, TXN, TXNL1, U2AF1, U2AF2, U2SURP, UBA1, UBA5, UBA52, UBA7, UBAP2L, UBB, UBC, UBD, UBE2C, UBE2D1, UBE2E1, UBE2M, UBE2N, UBE2NL, UBE2Q1,
UBE2S, UBE3C, UBL4A, UBL5, UBN1, UBR3, UBR4, UCHL3, UCHL5, UCK2, UGGT1, ULK3, UMPS, UNC45A, UPF1, UPF2, UQCRC2, USO1, USP10, USP14, USP15, USP20, USP24, USP39, USP48,
USP9X, USP9Y, UTP18, UTRN, VAMP8, VAPA, VAPB, VARS1, VASP, VCAM1, VCL, VCP, VDAC1, VDAC2, VIM, VMAC, VPS33A, VPS33B, VPS35, VPS36, VPS41, VPS51, VPS54, VRK1, VTA1,
WAPL, WASHC5, WDR18, WDR33, WDR36, WDR5, WDR77, WIZ, WNK4, WRNIP1, XPO1, XPO4, XPO5, XPO6, XPO7, XPOT, XRCC4, XRCC5, XRCC6, XRN2, YARS1, YBEY, YBX1, YBX3, YEATS4,
YES1, YLPM1, YTHDC2, YTHDF2, YWHAB, YWHAE, YWHAG, YWHAQ, YWHAZ, YY1, ZBTB7C, ZC3H18, ZC3HAV1, ZC3HC1, ZFP91, ZFR, ZMPSTE24, ZNF326, ZNF512B, ZNF638, ZNF770, ZSWIM9, ZWILCH, ZYX
